# peptidyl-hypusine biosynthetic process

Organism: Sus scrofa
Source: Gene Ontology annotations
Aspect: biological process
Evidence codes: IEA electronic annotation

The modification of peptidyl-lysine to form hypusine, peptidyl-N6-(4-amino-2-hydroxybutyl)-L-lysine, an unusual amino acid synthesized post-translationally.

Genes annotated directly (2):
- DHPS (deoxyhypusine synthase): involved in, IEA
- DOHH (deoxyhypusine hydroxylase): involved in, IEA

Identifier: GO:0008612
Synonyms: hypusine anabolism; hypusine anabolism from peptidyl-lysine; hypusine biosynthesis; hypusine biosynthetic process; hypusine biosynthetic process from peptidyl-lysine; hypusine formation
Parent terms: is a biosynthetic process; is a protein maturation
